Pancreatic Pseudocyst
Homo sapiens, DisGeNET, all sources

UMLS: C0030299
Class: Disease or Syndrome

Score 0.1 to 0.3 (5):
- CFTR (CF transmembrane conductance regulator)
- PRSS1 (serine protease 1)
- PRSS2 (serine protease 2)
- SPINK1 (serine peptidase inhibitor Kazal type 1)
- CTRC (chymotrypsin C)

Score below 0.1, mostly text-mined (6):
ADH1B ALB ALDH2 APCS SH2D1A PTCH1
